Relations of Homo sapiens ITPKC in MSigDB transcription factor motif sets, through Pathway Commons

ITPKC has its expression controlled by ATF4; BACH1; BACH2; FOXM1; HNF1A; JUN; NFE2; NFE2L2; PTF1A; REL; RELA; RREB1; SP1; STAT1; STAT5A; STAT5B; TFAP4.